Organism: Mus musculus (genes given as human orthologs)
Source: Harmonizome dataset MPO Gene-Phenotype Associations
Set type: phenotype
Association: gene-phenotype associations from phenotyping studies of knockout mice
Measurement: association by various assays depending on phenotype

Genes (60):
APAF1, ACAN, PKDCC, TBX1, SP3, BCL11B, GLI2, PKD1, NOG, FGFRL1, ANKH, IDUA, BRAF, TMEM107, TBX15, BMPER, RARB, DLX5, FOXC1, FGFR2, EVC2, BMP7, SMG1, DLX6, SKI,
OTX2, EDNRA, EYA1, MIR140, CDX1, EVC, LTBP3, CHRD, RUNX2, HOXD4, LTBP1, GSC, ZEB1, RARG, FOXC2, CDON, HAPLN1, GLI3, PDGFRA, HOXA2, HSPG2, WNT9A, PSEN1, PTCH1, HOXA1,
DISP1, FGFR3, TCF15, NPR2, DLX2, HHAT, COL2A1, SH3PXD2B, NKX3-2, MN1

Gene list: abnormal basicranium morphology
any structural anomaly of the sloping floor of the cranial cavity that is comprised of parts of the ethmoidal, occipital and sphenoid bones (Mammalian Phenotype Ontology, MP_0010029)
Link: http://www.informatics.jax.org/searches/Phat.cgi?id=MP:0010029
